Organism: Mus musculus
Source: RegNetwork

Targets (7):
Dock3 Hdac1 Hdac2 Mta3 Ndrg2 Pou5f1 Syn2

Regulator: Chd5 (chromodomain helicase DNA binding protein 5)
